Disease: Blast cell proliferation
Species: Homo sapiens
Database: DisGeNET, all sources
UMLS: C0549414
Class: Neoplastic Process

Score below 0.1, mostly text-mined (10):
- BCHE (butyrylcholinesterase)
- FANCB (FA complementation group B)
- GH1 (growth hormone 1)
- IL2 (interleukin 2)
- IL3 (interleukin 3)
- IL4 (interleukin 4)
- IL7 (interleukin 7)
- MPL (MPL proto-oncogene, thrombopoietin receptor)
- AATF (apoptosis antagonizing transcription factor)
- LINC02605 (long independently transcribed non-coding RNA 2605)
